Organism: Homo sapiens
Source: Rat Genome Database disease ontology annotations
Evidence codes: IAGP association of genotype and phenotype

Genes annotated directly (1):
- PAX7 (paired box 7): IAGP from ClinVar; IAGP from OMIM; IAGP from ClinVar PMID:25741868

Disease: congenital myopathy 19
A congenital myopathy that is characterized by infantile-onset of progressive muscle weakness and atrophy associated with scoliosis, variably impaired walking, and dysmorphic facial features and that has material basis in homozygous mutation in the PAX7 gene on chromosome 1p36.
Identifier: DOID:0081351
Synonyms: CMYO19; CMYP19; MYOSCO; Progressive Congenital Myopathy with Scoliosis
Parent terms: is a autosomal recessive disease; is a scoliosis; is a congenital myopathy
